Gene set: PMC5303304-13073 2017 407 MOESM5 ESM.xlsx-mycn-sy5y-se Single 24DMSO Vs 4-Table S4 Genes Differentially Expressed By 48H Dox MYCN Overexpression Treatment DE Comparison With SY5Y-MYCN Control Cells MYCN
Species: Homo sapiens
Database: Enrichr library Rummagene transcription factors
Study: PMC5303304
Set type: gene sets mined from supplementary tables of open-access papers
Resource: https://rummagene.com/

Genes (792):
LINGO2, VEGFA, WDR77, KCTD12, CELF3, FJX1, ANK2, ENO1, CPT1A, AURKA, PRRT4, PTPN21, AP1G2, PDE7B, KNSTRN, JMJD7-PLA2G4B, APEX1, RBM5, MTHFD2, ADD3, VIM, NUDT17, PCBP3, TBL1Y, COXFA4,
PUS1, CMSS1, SLC25A29, NAP1L5, ADCY6, KCNK3, TTLL3, ABLIM1, PPP1R3B, CORO6, SLC2A10, HSP90AB1, CHRNA3, ECE2, IGSF3, GGTA1, ZBTB7C, EEIG2, HSP90B1, SCFD2, DRGX, THSD4, SEZ6L2, GAB2, OTULINL,
NLGN3, BACH2, LRRC8C, ATP7A, IRS2, UNC13D, HSPA9, RTL5, URGCP, PEBP1, PTDSS1, DNAJC12, EBNA1BP2, LRRK2, ALDOC, RPL38, PCDHB10, PCLO, MRAP2, RPS27L, NEDD9, SERINC1, MGP, SGCB, PRMT1,
TRPM4, CLIP3, NTRK1, H1-0, ISLR2, DCAF4, SLC16A1, EGR1, GNL3, GDF15, PRSS12, DDC, ATP8B3, HNRNPC, FICD, IQGAP3, NECTIN1, FNDC4, RHOB, GNG2, LAMA1, YJEFN3, HNRNPA2B1, PLXNA3, MAPK11,
RRAS, HNRNPCL1, GSK3B, XPR1, RUNX1T1, IGF2, RRP1B, DPH5, EIF4A3, KALRN, MAGED2, ATP5MC1, PGGHG, GPR155, RIT1, ITGA1, MDH2, COL6A2, APOBEC3H, AEN, NME1, TOX2, MINDY2, F2R, CCNG2,
FZD7, EPS15, SPTBN1, FBN1, PAPPA, C7, GRM7, NABP2, NKAIN1, SLIT3, NDUFB10, RANBP1, ABTB1, PA2G4, FOS, PUS7, NUMB, WDR47, DBH, CPNE2, SLITRK6, GULP1, RTN1, AHNAK, TBC1D30,
ALCAM, NTRK2, LRPPRC, WDR12, MPPED2, TLE6, PLEKHA6, DST, ABCC4, STAT2, STRA6, RUSC1, HSP90B2P, LRRN1, KATNAL1, LRP10, SFMBT2, SMARCC1, CHGB, RD3, CYRIA, GOLGB1, PLIN2, SGSM3, LAMB2,
TNFRSF12A, PNP, ADAM12, WSB1, COL5A1, MSX1, HMGA1, FOXI3, CBLN2, CELF4, SYT11, MANF, PLD6, COLQ, HS6ST2, CHRNB4, CDH2, APOBEC3B, ACHE, CADM1, NOMO2, MRTO4, BOD1L2, LHFPL2, PPARGC1B,
MRPL3, OAS1, NDUFAF2, CERS5, PRICKLE1, ZBTB22, RRAGD, SLC44A2, C1QL1, CRABP2, YBX1, NCAM1, BAALC, RFTN1, LSM2, XPO4, DPYSL3, LOXL2, MMP2, COQ8A, CHRM3, PPA1, DKC1, TEX15, NPM1,
MRPL47, CALB1, LRRN3, KDM1A, DPH2, UBE2QL1, SH3PXD2A, OBSCN, RAPH1, LIG3, TMEM234, PFDN2, STMN2, COL6A1, CTPS1, SLC12A4, AZIN1, STK26, TRIM36, STON1, TDRKH, JUP, L1CAM, EML6, CREB5,
ASCL1, MAP1B, DOP1B, LIMCH1, NPM3, MTHFD1L, PGPEP1, SLC27A2, IFI27, PAK1IP1, POP1, PIMREG, RASSF8, ALK, EML4, SLC5A6, FRRS1L, RABEPK, DDN, SYP, KAT2A, PPFIA4, TNFRSF25, CLP1, GCH1,
POLR2H, RASGRP2, COX5A, DYRK1A, DCLK2, ATRNL1, CAD, L3MBTL1, KLF10, MRPS34, SFXN4, IL6ST, EFCAB5, SMAD3, SEMA6D, FABP5, CHRM1, IDS, HSPA5, TIMM10, SKIL, NYAP1, SLC6A2, NOMO1, HPCAL1,
ZNF365, TBC1D4, PSMA5, CD46, BCL11A, EPB41L5, TCAF1, RUFY3, IFI27L2, TPST1, RUVBL1, LPAR3, OGA, CASD1, HID1, ABHD2, ANXA2P2, EDEM1, TSPAN18, SEMA6C, ELAVL4, PSMG1, MCM7, HIF3A, IL17RD,
SLC44A5, SETX, ARHGAP36, PFAS, PLXNB3, VSNL1, EPOR, RRP9, RAB6B, IQCN, SPOCK2, TMEM229A, IFI27L1, ST3GAL6, KCNH6, PRKCA, NME1-NME2, MIEF2, FGFRL1, JAK1, SCN9A, JAM2, CDKN2D, NDUFB9, ABCF2,
BID, AMMECR1, MIB1, RGS10, RAB29, SGK1, CANX, SLC7A2, DCAF4L1, HGSNAT, KCNK1, TP53INP1, VARS1, ADK, DAG1, PARK7, PLK1, CDH24, AKT3, REEP3, ODC1, PLK2, ILF2, CD9, RTL1,
RGS5, ASL, UHMK1, PHB1, RRP12, PHF1, PLEKHA2, PTMA, REXO2, B3GALT2, CLDN9, ALDH18A1, MARCHF4, LOX, LTK, SLC22A17, INHBA, PTN, DRP2, FRAT2, UTP20, CCT8, PDZD2, SEPTIN6, CYB561,
PACS1, PLXNA4, BZW2, CAPN1, SLC18A1, OPTN, STARD4, ECSIT, STON1-GTF2A1L, HSP90AB3P, MCM2, FARSB, EHBP1L1, PRDX6, LMNA, GNG7, SV2C, BICD1, PLCD4, SNRPD2, BMPR2, CTSC, SCG2, SAMD4A, SEL1L,
DCTPP1, RIMBP2, NAV2, SHC1, CREB3L2, HNRNPL, MYCN, OPRM1, ATP1B1, MTCH2, KCTD7, SNRPF, ARMCX3, SHC2, ACAP2, RASA4B, SENP7, JRKL, IMP4, POLR3G, DDX39A, NME2P1, FABP5P3, LAS1L, CNRIP1,
CCDC122, UNC80, APLP1, SPRY4, FTL, CRELD1, LYPD6B, TMX4, HSPE1, TIMP3, NME2, CCND1, CALCOCO1, KLF15, CDK5R2, TBL1X, ID4, ATP6AP1, CACNG8, SERBP1, FKBP4, RAP1GAP2, KIFC2, RPS6KA2, EIF5AL1,
ACVRL1, NEFH, MIX23, LMO3, ZNF804A, ZSCAN30, NUCLEOLIN, ZDHHC21, TUBB2A, PCDH17, HNRNPCL4, TMEM97, GEMIN5, FAT1, APOBEC3D, TSPAN13, SYNPO2, B3GNT2, DSEL, CD320, KIAA0825, NHP2, GRB14, TMEM87B, RNF213,
PLCH2, PLXNA2, MRPS15, CCT3, TFRC, ISLR, TTC9, FBL, NOP16, HS6ST1, VSTM4, TCF4, FAM167A, PAPLN, FSTL1, SNRPC, ELAPOR2, JPH1, FBXO8, NRCAM, SPTAN1, BRINP2, TM7SF2, HSPD1, HNRNPAB,
PCDH1, CCDC33, COX7B, SPATA20, CBFA2T2, ABCF2-H2BK1, MAP3K1, C1QBP, NOP14, BNIP3L, TPM1, ANGPTL4, LGR5, RFLNB, GRIA4, ORAI3, COX14, APOBEC3F, ZDHHC2, ISOC1, CENPV, SCN3B, PCDHB9, S100A10, RAI14,
KCND1, ACSS2, PRDX1, RET, ABTB3, HYOU1, INSRR, MAN1A2, SDCBP, TAGLN, LDHA, SYT9, ANO6, CSE1L, ACE, BLK, CNBP, RAN, GNG11, ENO3, CACNG4, SGSM1, PJA2, UQCRHL, NSG2,
LAMP5, APLP2, SSBP1, IARS1, DNAAF5, DIO3, MRC2, KIAA1217, SOX4, IQGAP1, POLE3, NR2F2, PLCXD3, FCHSD1, SF3A1, NIPA1, CACNA1B, ATP5F1B, SEMA5B, NAPB, ELN, ADAMTS9, DLG4, LDHB, TXNRD1,
LPCAT2, LTBP2, ABCA12, SLC7A5, DDAH2, MRPL11, ABCD2, PEG10, TIMP2, SLC39A8, CMKLR1, DLK1, SSH2, TENM4, TFAP2B, NRBP2, MRPL15, GLDC, ACACB, MVP, PPP1R15A, SRM, TKT, UNC5C, NPHP3,
SLIRP, TMOD1, NRP2, ITGA9, NDUFS6, PRDX4, EIF4EBP1, SLC6A15, RIDA, DCAF4L2, GPR153, RAB3B, RCN1, RUFY2, GTF3A, TOMM7, WDR43, PPIF, DKK1, NDUFS5, NAE1, EFR3A, LEF1, COQ3, NPY,
ENO2, LSG1, IGSF8, XYLT1, PRMT5, PLA2G4B, EBPL, VWA5B2, UQCRH, AHCY, ADAMTS1, TRIB1, TXN, PPP1R13B, MCCC2, GALNT16, GNPDA1, ITGB1, SESN3, ATP5MC3, KCNH8, CDH11, LAMA5, TAP1, ARMC6,
ABCE1, GATB, LMO4, UCK2, PRDM8, KIF21A, SORCS1, GSR, ADAMTS7, GALT, EFNB2, CYP26A1, ASTN1, SERINC2, PLCD1, RALGPS1, LGALS1, CCSER2, KLF7, SLC8A3, POU3F2, PLCD3, NGFR, SDHB, CAMKV,
CHST11, HNRNPM, SHISA4, GNG8, LUM, CCN1, CCDC184, PMEL, NOMO3, GAREM2, RIMS3, CLEC2D, GAREM1, SECISBP2L, DNAJB14, CACNA2D2, CCNL1, SEMA3C, EIF5A, PTPRN, PLEKHG5, HERPUD1, NACAD, PTH2R, GABBR1,
MTHFD1, PSD2, GDI1, VGF, FRMD4B, TFPI2, DUSP23, PHGDH, MITF, DKK2, FAM216A, MRPS23, MAPT, PUM3, NUP188, TGM2, HNRNPCL2, CHST15, PSMB2, PAICS, ANXA2, AK2, BAZ1A, NYNRIN, HS3ST2,
PRKAR1A, PHLDA1, RASA4, BIRC5, UBE2H, APOBEC3G, SYCP2, TTLL7, GRIPAP1, BOD1, NR4A3, NTNG2, PES1, UQCRQ, ASIC1, GNL2, CLSTN3, GPR137C, FBXO2, PPP1R16B, BEGAIN, MYL6, POLR2F, CPSF3, ALDH1A3,
GOT2, DUSP6, EIF2B3, TRAP1, CCT6A, PRPS1, SEZ6L, ACADVL, SF3A3, SYT5, GPR37, GAB4, DKK3, ALKBH8, CLIP2, ECEL1, RSL1D1
